cellular response to gonadotropin stimulus
Sus scrofa, Gene Ontology annotations

Any process that results in a change in state or activity of a cell (in terms of movement, secretion, enzyme production, gene expression, etc.) as a result of a gonadotropin stimulus.

Identifier: GO:0071371
Synonyms: cellular response to gonadotrophin stimulus
Parent terms: is a cellular response to hormone stimulus; is a response to gonadotropin
Child terms with annotated genes: cellular response to human chorionic gonadotropin stimulus (2); cellular response to follicle-stimulating hormone stimulus (4); cellular response to luteinizing hormone stimulus (3)
Aspect: biological process
Evidence codes: IEA electronic annotation; ISS sequence or structural similarity

Genes annotated directly (3):
- LHCGR (luteinizing hormone/choriogonadotropin receptor): involved in, IEA
- NSMF (NMDA receptor synaptonuclear signaling and neuronal migration factor): involved in, IEA
- WT1 (WT1 transcription factor): involved in, IEA; ISS

Further genes annotated to more specific terms (4):
- FSHR (follicle stimulating hormone receptor)
- EDN1 (endothelin 1)
- EDNRA (endothelin receptor type A)
- NOTCH1 (notch receptor 1)
